Organism: Homo sapiens
Source: Enrichr library ARCHS4 TFs Coexp
Set type: genes whose expression correlates most with the named gene across public RNA-seq samples
Resource: http://amp.pharm.mssm.edu/archs4

Genes (299):
ABAT, ABI2, AC007279.2, ACTG1, ACTL6B, ACTR1A, ADD2, ADGRB3, ADGRL3, AGAP1, AKAP6, AMER2, AMPH, ANK2, ANK3, ANKRD46, AP3B2, APBA2, APBB1, APBB2, APC, APLP1, ARHGAP21, ARK2C, ARNT2,
ASTN1, ATAT1, ATCAY, ATF7IP, ATL1, AUTS2, B3GAT1, B3GAT3P1, B4GALNT1, BEX4, BMERB1, BRD3, BRSK2, BTF3L4, C14orf132, C17orf100, C18orf32, C2orf80, CACNB4, CBX5, CCDC88A, CD200, CDK5R1, CDO1, CELF3,
CEP170, CKB, CLASP2, CLIP3, CLVS2, CNTNAP4, CRMP1, CSDC2, CSRNP3, CTD-2554C21.2, CTNNA2, CTNND2, CXXC4, DCLK1, DCLK2, DCX, DGKB, DLGAP1, DLX5, DNAJC6, DNER, DNM3, DPF1, DPYSL2, DPYSL4,
DPYSL5, DTD1, EBF3, EFR3B, ELAVL2, ELAVL4, EN2, ENO2, ENOX1, FAM110B, FAM131B, FAM241B, FAT3, FEZ1, FNBP1L, FOXA2, FXYD6, FZD3, GABRA2, GAP43, GDAP1L1, GNAO1, GNG2, GNG3, GPHN,
GPM6B, GPR173, GPR62, GRIA1, GRIA2, GRIA3, GRIA4, GRIK3, GRM3, GSTA4, H3-3A, HDAC9, HECW1, HSDL1, HSPE1P18, ILDR2, INA, JAKMIP2, JPT1, KALRN, KBTBD6, KCND3, KCNQ2, KIDINS220, KIF1A,
KIF1B, KIF21A, KIF3A, KLC1, KLF2P1, KLHL7, KLHL9, LHX6, LINC02210, LLNLF-187D8.1, LRFN5, LRRC49, LRRC7, LRRTM2, LSAMP, MACROH2A2, MAGED1, MAGED4, MAGED4B, MAGEH1, MANEAL, MAP1B, MAP2, MAPK10, MAPK8,
MARCKSL1, MARK1, MATCAP1, MIR9-1HG, MLLT11, MOBP, MPPED2, MSANTD3-TMEFF1, MYEF2, MYT1L, NAP1L3, NCAM1, NCAN, NDN, NELL2, NGRN, NLGN3, NMNAT2, NOL4, NOVA1, NRCAM, NREP, NRG3, NRXN3, NSG2,
NXPH1, P2RX5-TAX1BP3, PAFAH1B3, PAK5, PBX1, PCDH8, PCDH9, PDE1A, PDZD7, PFN2, PGAP1, PHACTR3, PHB1P15, PHYHIPL, PIK3R3, PJA1, PKIA, PNKDP1, PNMA1, PNMA2, PNMA8A, POU3F3, POU3F4, PRRT2, PSD3,
PTBP2, PTPRD, PTPRO, PURG, PXYLP1, QKI, RAB2A, RAPGEF5, RBFOX2, RBM18, RBM4B, RCN2, REEP1, RFX3, RIMKLB, RND3, RNF112, ROBO1, RP11-1099M24.7, RP11-17M15.2, RP11-215D10.1, RP11-331F4.1, RP13-685P2.8, RP13-88F20.1, RP3-403A15.5,
RTN1, RTN3, RUFY2, RUFY3, SAMD14, SCD5, SCHIP1, SCN3A, SEPTIN3, SEPTIN4, SERINC1, SETBP1, SFTA3, SGIP1, SLC16A14, SLC22A17, SLC6A1, SLITRK1, SOBP, SOX11, SOX12, SOX4, SP9, SPAG9, SRCIN1,
SRGAP3, ST8SIA2, STMN1, STMN2, STMN4, STOX2, STXBP1, SVOP, SYBU, SYT1, SYT11, TAGLN3, TCAF1, TCEAL7, TCF4, TERF2IP, TIA1, TMEM178A, TMEM35A, TMOD2, TMSB15A, TMSB15B, TOX, TRIM2, TRIM36,
TRIM67, TRO, TSPYL4, TTC3, TTLL7, TUBA1A, TUBB2A, TUBB2B, TUBB2BP1, TUBB3, UCHL1, USP11, VEZT, WASF1, WDR47, WDR48, WSB1, YWHAQ, ZC2HC1A, ZNF462, ZNF532, ZNF677, ZNF793, ZNF821

Gene set: ZNF536 human tf ARCHS4 coexpression
